Organism: Homo sapiens
Source: Harmonizome dataset HuGE Navigator Gene-Phenotype Associations
Set type: phenotype
Association: gene-phenotype associations by automated GWAS curation
Measurement: genetic association by text-mining

Genes (15):
CD1E, CNTN2, SH2D2A, HLA-DQB1, TDP2, CSGALNACT1, BDNF, TAPBP, CLEC10A, HLA-DRB1, CST3, CD1A, KIF1B, CTLA4, NRG3

Gene list: Polyradiculoneuropathy, Chronic Inflammatory Demyelinating
